Organism: Rattus norvegicus
Source: Rat Genome Database disease ontology annotations
Evidence codes: ISO sequence orthology

Genes annotated directly (1):
- Exosc9 (exosome component 9): ISO from OMIM; ISO from ClinVar PMID:25741868

Disease: pontocerebellar hypoplasia type 1D
A pontocerebellar hypoplasia type 1 characterized by severe hypotonia and motor neuronopathy detectable at birth or in infancy that has material basis in homozygous or compound heterozygous mutation in the EXOSC9 gene on chromosome 4q27.
Identifier: DOID:0112323
Synonyms: EXOSC9-RELATED CONDITION; PCH1D
Parent terms: is a autosomal recessive disease; is a pontocerebellar hypoplasia type 1
